Uncharacterized 1 iModulon
Bacillus subtilis 168, iModulonDB, dataset nicolas

Function: Contains a SigE/SigG inhibitor, spore coat proteins, translational proteins, oxidative stress response, many RNAs
Category: Uncharacterized
Method: independent component analysis of an RNA expression compendium
Expression variance explained: 0.57%

Member genes:
- S8 (new_14811_15868): intergenic region
- S14 (new_22452_22529): 3' of trnSL-Ser1
- S15 (new_22531_23167): 3' of trnSL-Ser1
- S21 (new_35356_35458): intergenic region
- csfB (BSU_00240): inhibitor of [[protein|SigG ]]and [[protein|3CB24D493B3282278B7DC61CE3C793DFA815F9E2]] [Function unknown]
- S30 (new_53111_53182): 5'UTR of sspF
- sspF (BSU_00450): small acid-soluble spore protein (minor) [Function unknown]
- S36 (new_70382_70493): intergenic region
- S44 (new_101212_101289): intergenic region
- S59 (new_154838_155119): 5'UTR of ybaJ
- trnI-Thr (BSU__tRNA_24): transfer RNA-Thr
- S65 (new_176316_176924): intergenic region
- S72 (new_204977_205210): independent transcript
- S169 (new_529454_530352): 3' of trnS-Leu2
- S208 (new_649828_649902): 5'UTR of groES
- S306 (new_952948_953024): 3' of trnD-Leu1
- S307 (new_953026_953194): intergenic region
- ygzA (BSU_08770): unknown [Function unknown]
- S430 (new_1262896_1264544): 3' of trnSL-Val2
- S484 (new_1421204_1422144_c): 3'UTR of mtnA
- yozL (BSU_18950): unknown
- yonP (BSU_21030): unknown
- S807 (new_2264353_2265142_c): 3'UTR of bdbB
- trpF (BSU_22650): phosphoribosylanthranilate isomerase [Amino acid transport and metabolism]
- S862 (new_2387674_2387835_c): 5'UTR of spoIVA
- S1187 (new_3193548_3194425_c): intergenic region
- S1269 (new_3385699_3386762_c): intergenic region
- S1367 (new_3669959_3672791): 5'UTR of yvzE
- S1402 (new_3744322_3745406_c): intergenic region
- S1493 (new_3989908_3990230): 3'UTR of yxkC
